Relations of Homo sapiens NUP42 in MSigDB transcription factor motif sets, through Pathway Commons

NUP42 has its expression controlled by ATF2; ATF3; ATF4; CREB1; E4F1; JUN.